Organism: Homo sapiens
Source: miEAA, miRPathDB GO Biological process mature

microRNAs (15):
- hsa-miR-7-2-3p
- hsa-miR-34a-5p
- hsa-miR-203a-3p
- hsa-miR-148a-3p
- hsa-miR-29c-3p
- hsa-miR-7-1-3p
- hsa-miR-367-3p
- hsa-miR-125a-5p
- hsa-miR-152-3p
- hsa-miR-128-3p
- hsa-miR-206
- hsa-miR-25-3p
- hsa-miR-145-5p
- hsa-miR-495-3p
- hsa-miR-29a-3p

microRNA set: post-embryonic camera-type eye development
